# abnormal enamel development

Organism: Rattus norvegicus
Source: Rat Genome Database, Mammalian Phenotype annotations

any anomaly in the process whose specific outcome is the formation of dental enamel, the hard outer coating of the exposed portion of the tooth; amelogenesis occurs after the first establishment of dentin, via cells known as ameloblasts, and can generally be divided into two broad stages: (i) a secretory stage that involves proteins and an organic matrix forming a partially mineralized enamel and (ii) a maturation stage which completes enamel mineralization

Genes whose perturbation gives this phenotype (1):
- Cftr (CF transmembrane conductance regulator): PMID:31942562

Identifier: MP:0030544
Synonyms: abnormal amelogenesis; abnormal enamel formation
Parent terms: is a abnormal tooth development; is a abnormal enamel morphology
